Organism: Homo sapiens
Source: miEAA, miRBase Seed family mature

microRNAs (1):
- hsa-miR-505-5p

microRNA set: GGAGCCA
